Organism: Homo sapiens
Source: Harmonizome dataset PFOCR Pathway Figure Associations 2023
Set type: pathway

Genes (10):
- ZAP70 (zeta chain of T cell receptor associated protein kinase 70)
- LCK (LCK proto-oncogene, Src family tyrosine kinase)
- FYN (FYN proto-oncogene, Src family tyrosine kinase)
- GRB2 (growth factor receptor bound protein 2)
- CD86 (CD86 molecule)
- LAT (linker for activation of T cells)
- VAV1 (vav guanine nucleotide exchange factor 1)
- CD80 (CD80 molecule)
- CD28 (CD28 molecule)
- CTLA4 (cytotoxic T-lymphocyte associated protein 4)

Gene list: PMC3060875__F5
Acute Endotoxin-Induced Thymic Atrophy Is Characterized By Intrathymic Inflammatory and Wound Healing Responses (Pathway Figure Optical Character Recognition, )
Study: PMC3060875
Link: https://pfocr.wikipathways.org/figures/PMC3060875__F5.html
